# CD40 receptor complex

Organism: Homo sapiens
Source: Enrichr library Jensen COMPARTMENTS
Set type: proteins located in a subcellular compartment
Resource: http://compartments.jensenlab.org/

Genes (10):
HTRA2, DIABLO, TRAF2, IKBKB, RNF31, TRAF5, CD40, BIRC2, TRAF3, TRAF6
